Organism: Homo sapiens
Source: LncTarD

Positively regulated targets (1):
- RPL34-DT (RPL34 divergent transcript): Cervical cancer, transcriptional regulation, apoptosis process(+);cell migration(-);cell invasion(-);cell proliferation(-); PMID 33675124

Regulator (lncRNA or gene): EIF4A3 (eukaryotic translation initiation factor 4A3)
